Organism: Homo sapiens
Source: Enrichr library ARCHS4 IDG Coexp
Set type: genes whose expression correlates most with the named gene across public RNA-seq samples
Resource: http://amp.pharm.mssm.edu/archs4

Genes (299):
ABL1, ACADVL, ACAP3, ACIN1, ACO2, ACTA1, ACTN2, ACTN3, ADPRHL1, ADSS1, AKAP1, AKT1, AKT1S1, ALPK3, AMOTL1, AMPD1, ANKRD2, ANKRD23, ANKRD52, AP2A1, APOBEC2, ARFGAP1, ARHGAP35, ART1, ASB10,
ASB2, ATN1, ATP2A1, ATP2A2, ATXN2L, BAG6, BCAR1, BIN1, BLTP2, BTBD2, C10orf71, CA3, CACNA1S, CACNB1, CACNG1, CAND2, CAPN3, CARM1, CASQ1, CAV3, CDC42BPB, CDK16, CENPB, CEP170B, CIC,
CIZ1, CKM, CKMT2, CLIC5, CLUH, CNOT12, COQ8A, CORO6, COX6A2, COX7A1, CPT1B, CRAT, CSRP3, CTDNEP1, CUEDC1, DAB2IP, DAG1, DCAF6, DES, DHRS7C, DLST, DMPK, DUSP13B, DUSP29, DVL1,
DVL3, DYRK1B, EEF1A2, EIF4G1, ENO3, ESRRA, FASTK, FBP2, FBXW5, FHL1, FHL3, FITM1, FLII, FLNC, FXYD1, FYCO1, GBF1, GCN1, GNA11, GPC1, GPD1L, GTF3C1, GYS1, HDLBP, HHATL,
HJV, HRC, HSPB6, HSPB8, HUWE1, ILRUN, INF2, INPPL1, INTS1, IPO13, ITPR3, JPH2, KCNJ12, KDM5C, KIF1C, KLHL38, KLHL40, KLHL41, KMT2B, KMT2D, LAMB2, LBX1, LDB3, LMOD2, LRRC14B,
LRRC20, LRRC39, LTBP3, LTBP4, LZTS2, MACROD1, MAP4, MAP7D1, MB, MEGF8, MFN2, MGAT4B, MICAL3, MINK1, MPRIP, MTCL2, MTOR, MYADML2, MYBPC1, MYBPC2, MYF6, MYH2, MYH7, MYL2, MYL3,
MYLK2, MYO18A, MYO18B, MYO1C, MYOM1, MYOM2, MYOM3, MYOT, MYOZ1, MYPN, NCOR2, NDST1, NECAB3, NELFB, NEURL1B, NEURL4, NFIC, NFIX, NOP9, NPLOC4, NRAP, NT5C1A, NUMA1, OBSCN, OGDH,
OPLAH, PACS2, PACSIN3, PCNX3, PDE4DIP, PDLIM3, PEBP4, PERM1, PFKM, PGAM2, PGM1, PHKA1, PKD1, PKD1P1, PLPP7, PLXNA1, PLXNB2, PPDPFL, PPP1R3C, PRKACA, PRKAG3, PROB1, PRR12, PRRC2A, PRRC2B,
PTOV1, PTP4A3, PTPN23, PYGM, RAB11FIP5, RABL6, RAI1, RBM24, RERE, RP11-1212A22.1, RP11-766F14.2, RP11-958N24.1, RPL3L, RPL7P3, RPTOR, RTN2, RYR1, S100A1, SAMD4A, SBF1, SCAF1, SCN4A, SCRIB, SEC16A, SELENON,
SEMA6C, SGCA, SGCG, SH3GLB2, SH3PXD2A, SHISA4, SLC41A1, SLC4A2, SLN, SMCO1, SMG5, SMPX, SMTN, SMTNL1, SMTNL2, SMYD1, SNTA1, SORBS3, SPATA20, SPEG, SRCAP, SREBF2, SRL, SRRM2, STAC3,
STK25, STRN4, STYXL2, SUPT6H, SVIL, SYMPK, SYNPO, SYNPO2L, SYPL2, TACC2, TAOK2, TCAP, TCEA3, TESK1, TMEM38A, TMEM52, TMEM63B, TMEM94, TMOD4, TNNC1, TNNC2, TNNI2, TNNT1, TNNT3, TNRC18,
TPM2, TRAK1, TRDN, TRIM54, TRIM63, TRIO, TRIP10, TSC2, TXLNB, UBR4, UCP3, UNC45B, USP13, USP19, VGLL2, WDTC1, WNK2, XIRP1, YBX3, ZBTB47, ZC3H7B, ZMIZ2, ZNF768, ZNF865

Set: MAST2 IDG kinase ARCHS4 coexpression
